# putrescine:2-oxoglutarate transaminase activity

Organism: Escherichia coli K-12
Source: Gene Ontology annotations
Aspect: molecular function
Evidence codes: EXP inferred from experiment; IBA biological aspect of ancestor; IDA direct assay; IEA electronic annotation; IMP mutant phenotype

Catalysis of the reaction: putrescine + 2-oxoglutarate = L-glutamate + 1-pyrroline + H2O. The enzymatic part of the reaction produces 4-aminobutanal that spontaneously cyclizes to form 1-pyrroline.

Genes annotated directly (1):
- patA (putrescine aminotransferase): enables, IDA PMID:12617754; IMP PMID:22636776; EXP PMID:3510672; IEA; 1 more

Identifier: GO:0033094
Synonyms: putrescine--2-oxoglutarate transaminase activity
Parent terms: is a transaminase activity
